Gene list: PMC4963952-40659 2016 95 MOESM10 ESM.xlsx-HFF - Up-regulated pathways-Unnamed 2
Species: Homo sapiens
Database: Enrichr library Rummagene signatures
Study: PMC4963952
Set type: gene sets mined from supplementary tables of open-access papers
Resource: https://rummagene.com/

Labelled up (64):
- NR1H3 (nuclear receptor subfamily 1 group H member 3)
- PLIN1 (perilipin 1)
- CACNA1A (calcium voltage-gated channel subunit alpha1 A)
- CLDN24 (claudin 24)
- CADM1 (cell adhesion molecule 1)
- HMMR (hyaluronan mediated motility receptor)
- GUCY1A2 (guanylate cyclase 1 soluble subunit alpha 2)
- GP5 (glycoprotein V platelet)
- FABP5P3 (fatty acid binding protein 5 pseudogene 3)
- CD36 (CD36 molecule (CD36 blood group))
- GP1BB (glycoprotein Ib platelet subunit beta)
- GUCY1B1 (guanylate cyclase 1 soluble subunit beta 1)
- CDH2 (cadherin 2)
- COL11A1 (collagen type XI alpha 1 chain)
- PPARG (peroxisome proliferator activated receptor gamma)
- CDH3 (cadherin 3)
- PCK2 (phosphoenolpyruvate carboxykinase 2, mitochondrial)
- CYP27A1 (cytochrome P450 family 27 subfamily A member 1)
- COL4A6 (collagen type IV alpha 6 chain)
- ITGA11 (integrin subunit alpha 11)
- NRCAM (neuronal cell adhesion molecule)
- LAMA2 (laminin subunit alpha 2)
- DAG1 (dystroglycan 1)
- THBS4 (thrombospondin 4)
- SLC27A5 (solute carrier family 27 member 5)
- CACNA2D3 (calcium voltage-gated channel auxiliary subunit alpha2delta 3)
- MPZ (myelin protein zero)
- PRKG2 (protein kinase cGMP-dependent 2)
- CACNG4 (calcium voltage-gated channel auxiliary subunit gamma 4)
- RELN (reelin)
- SGCD (sarcoglycan delta)
- SPP1 (secreted phosphoprotein 1)
- CLDN11 (claudin 11)
- PKP2 (plakophilin 2)
- L1CAM (L1 cell adhesion molecule)
- TNNT2 (troponin T2, cardiac type)
- SGCG (sarcoglycan gamma)
- LAMA5 (laminin subunit alpha 5)
- TCF7 (transcription factor 7)
- FABP5 (fatty acid binding protein 5)
- ACTC1 (actin alpha cardiac muscle 1)
- ICOSLG (inducible T cell costimulator ligand)
- CLDN1 (claudin 1)
- SLC8A1 (solute carrier family 8 member A1)
- ITGA1 (integrin subunit alpha 1)
- ITGA6 (integrin subunit alpha 6)
- IGF1 (insulin like growth factor 1)
- MYL3 (myosin light chain 3)
- ITGA2 (integrin subunit alpha 2)
- VCAN (versican)
- GP1BA (glycoprotein Ib platelet subunit alpha)
- GRIA1 (glutamate ionotropic receptor AMPA type subunit 1)
- ACSL5 (acyl-CoA synthetase long chain family member 5)
- FABP2 (fatty acid binding protein 2)
- PRKG1 (protein kinase cGMP-dependent 1)
- GRIA3 (glutamate ionotropic receptor AMPA type subunit 3)
- ACTN3 (actinin alpha 3)
- NLGN1 (neuroligin 1)
- TGFB2 (transforming growth factor beta 2)
- CACNG7 (calcium voltage-gated channel auxiliary subunit gamma 7)
- CD34 (CD34 molecule)
- NRXN3 (neurexin 3)
- CD274 (CD274 molecule)
- JAM2 (junctional adhesion molecule 2)
